# 15834136-Table1

Organism: Homo sapiens
Source: Harmonizome dataset GeneSigDB Published Gene Signatures
Set type: PubMedID
Association: gene-PubMedID associations by PubMedID of publication reporting gene signature
Measurement: association by data aggregation

Genes (8):
- NRK (Nik related kinase)
- ACTC1 (actin alpha cardiac muscle 1)
- TNNT2 (troponin T2, cardiac type)
- CLU (clusterin)
- ACTA1 (actin alpha 1, skeletal muscle)
- MMP3 (matrix metallopeptidase 3)
- MYH3 (myosin heavy chain 3)
- MB (myoglobin)

Study: PMID:15834136
Link: http://genesigdb.org/genesigdb/signaturedetail.jsp?signatureId=15834136-Table1
